Disease: alternating hemiplegia of childhood
Species: Xenopus laevis
Database: Alliance of Genome Resources disease annotations
Description: A hemiplegia characterized by recurrent episodes of temporary weakness or complete paralysis on one or both sides of the body.
Identifier: DOID:0050635
Synonyms: AHC; alternating hemiplegia; alternating hemiplegia syndrome
Parent terms: is a hemiplegia
Evidence codes: IEA electronic annotation

Associated genes (4):
- atp1a3.S (ATPase, Na+/K+ transporting, alpha 3 polypeptide S homeolog): implicated via orthology, IEA based on ATP1A3 (Hsa)
- atp1a2.S (ATPase, Na+/K+ transporting, alpha 2 polypeptide S homeolog): implicated via orthology, IEA based on ATP1A2 (Hsa)
- atp1a3.L (ATPase, Na+/K+ transporting, alpha 3 polypeptide L homeolog): implicated via orthology, IEA based on ATP1A3 (Hsa)
- atp1a2.L (ATPase, Na+/K+ transporting, alpha 2 polypeptide L homeolog): implicated via orthology, IEA based on ATP1A2 (Hsa)
